Organism: Rattus norvegicus
Source: miEAA, miRWalk GO mature

microRNAs (2):
- rno-miR-133a-3p
- rno-miR-29b-3p

microRNA set: GO0043589 skin morphogenesis
